otitis externa
Rattus norvegicus, Rat Genome Database disease ontology annotations

An external ear disease that involves inflammation of the outer ear and ear canal. It can be caused by active bacterial or fungal infections.

Identifier: DOID:9463
Synonyms: external otitides; external otitis; swimmer's ear
Parent terms: is a external ear disease; is a Otitis
Evidence codes: ISO sequence orthology

Genes annotated directly (1):
- Crp (C-reactive protein): disease progression, ISO PMID:22032882
